Set: PMC3806867-pone.0077232.s004.xlsx-VENNTURE Gene List UP-18
Species: Homo sapiens
Database: Enrichr library Rummagene signatures
Study: PMC3806867
Set type: gene sets mined from supplementary tables of open-access papers
Resource: https://rummagene.com/

Labelled up (435):
ABCE1, ABITRAM, ABRAXAS2, ACAP2, ACBD3, ACSL3, ACSL4, ACTL6A, ADK, ADSS2, AFF4, AHCTF1, ALCAM, ANAPC13, ANKIB1, ANKMY2, ANLN, AP1G1, AP3B1, ARHGAP12, ARHGAP21, ARHGEF3, ARID4B, ARMC1, ARPC3,
ARPP19, ASAP1, ASNSD1, ASXL2, ATAD2, ATG12, ATP2C1, ATP6V1D, AZIN1, BBOF1, BCLAF1, BIVM, BNIP2, BTBD10, BTG3, CAB39, CALD1, CALM2, CAP2, CCDC14, CCDC34, CCDC59, CCDC6, CCDC93, CCNC,
CCP110, CCT2, CCT6A, CCT8, CDK6, CEBPZ, CEP135, CEP192, CEP55, CEP70, CERS6, CETN2, CHMP2B, CHN1, CKAP5, CLDND1, CLIC4, CLIP1, CLK1, CNBP, CNOT1, COA8, COPB1, COPB2, COPS4,
COPS5, CPNE3, CPNE8, CPSF3, CREB1, CREBRF, CRYZ, CSE1L, CSPP1, CTNNAL1, CUL2, CUL4A, CUL5, CWC27, CXADR, DARS1, DBT, DDHD2, DDX1, DDX18, DDX21, DDX3X, DDX50, DDX59, DEK,
DENND10, DENND10P1, DENND5B, DERA, DESI2, DHX15, DHX29, DHX36, DHX40, DLGAP5, DMC1, DOCK7, DPM1, DSE, DSG2, DSTN, DYRK1A, EBAG9, EHBP1, EIF2A, EIF2S3, EIF2S3B, EIF3H, EIF3M, EIF4G2,
ELF2, EML4, EPRS1, ERRFI1, FAR1, FBXO11, FBXO21, FBXO3, FBXO5, FEM1C, FERMT2, FKBP14, FRMD6, FUBP3, FXR1, GABPB2, GAPVD1, GASK1B, GGNBP2, GGPS1, GJC1, GLCE, GLO1, GMFB, GNA13,
GNG12, GNL2, GNL3, GPR180, GPX8, GRSF1, GTF3A, GTF3C3, H3-3A, H3-5, HDAC2, HECTD1, HIGD1A, HLTF, HMGCS1, HMGN1, HMMR, HNRNPH1, HNRNPR, HOOK1, HSD17B12, HSDL2, HSPD1, HSPH1, IARS1,
IGF2BP2, INIP, INTS6, IQCB1, ITGB1, JAK1, JMJD1C, KAT6A, KBTBD2, KCTD3, KHDRBS1, KIF11, KIF23, KIF5B, KLF10, KPNA4, KPNB1, KTN1, LAMTOR3, LANCL1, LILRA1, LILRA2, LILRA3, LILRA4, LILRA6,
LILRB1, LILRB2, LILRB5, LIMS1, LPIN1, LPP, LSM14A, LTN1, LTV1, LUC7L3, MAOA, MAP2K4, MAP3K20, MAP3K7, MAPK6, MAPK9, MAPRE1, MARCHF7, MATR3, MBNL1, MBNL2, MCM6, MCM8, MCMDC2, MED1,
METAP2, MICU2, MIER1, MKKS, MKLN1, MLLT10, MMADHC, MOB4, MPHOSPH10, MRPS10, MSANTD4, MSH6, MSMO1, MTERF3, MTIF2, MTIF3, MTPN, MTRF1L, MYH10, NAE1, NAP1L1, NCOA3, NDUFS4, NFAT5, NFIB,
NIFK, NKTR, NMD3, NME7, NOL8, NOP58, NSA2, NSMAF, NT5DC1, NUCKS1, NUFIP2, NUP107, NUP133, NUP205, OGT, OXR1, OXSR1, PAFAH1B1, PAPOLA, PAXBP1, PCM1, PCNP, PCNX4, PDCD10, PDHX,
PDLIM5, PGRMC1, PHF3, PHIP, PIGA, PLK4, PNISR, POLR2B, PPA1, PPFIA1, PPIL3, PPP1CC, PPP2CA, PPP2R5E, PPP4R3B, PRDX3, PRKAA1, PRMT3, PSMC2, PSMC6, PSMD1, PSME4, PTPN11, PTPN4, PUM1,
PUM2, PWP1, RAB11FIP2, RAB23, RAB3GAP1, RAB3GAP2, RAD21, RAD23B, RAI14, RALB, RAP2A, RARS1, RB1CC1, RBBP4, RBM25, RBMS1, RCN2, REXO2, RFX7, RHOT1, RIDA, RNF14, RNMT, RO60, RP2,
RPL22, RPS6KB1, RSL24D1, RSPRY1, RSRC2, RWDD1, RXYLT1, RYBP, RYK, SCAMP1, SCFD1, SCOC, SCRN1, SCYL2, SDAD1, SELENOT, SERBP1, SERP1, SERTAD2, SET, SETD2, SETSIP, SF3B1, SKIC3, SLC16A12,
SLC25A46, SLC25A51, SLC25A52, SLC35F5, SLC44A4, SLU7, SMAD5, SMC4, SMG1, SNX10, SOCS4, SON, SPAG9, SRP54, SRPK1, SSB, STK3, STX6, TAF1B, TAF2, TDG, THAP12, THOC7, TMED7, TMED7-TICAM2,
TMEM17, TMEM245, TMF1, TNPO1, TOMM20, TOP2A, TOPBP1, TOR1AIP1, TRIM33, TRIM37, TRIM44, TSC1, TTK, TUT7, TVP23B, TVP23C, TVP23C-CDRT4, TWSG1, U2SURP, UBASH3B, UBE2J1, UBE2Q2, UBE2V2, UBE3A, UBL3,
UBLCP1, UBQLN1, UGP2, URI1, USO1, USP1, USP16, USP9X, VBP1, VEZT, VPS41, VPS4B, VTA1, WAC, WASL, WDR26, WRN, XPO1, XPO4, XPOT, XRCC5, XTBD1, YTHDC1, ZC3H15, ZFAND5,
ZFP91, ZFR, ZMYND11, ZNF267, ZNF836, ZNF841, ZNF880, ZWILCH, ZYG11B, ZZZ3
